# Tmem252

Organism: Mus musculus
Source: miEAA, miRTarBase mature

microRNAs (3):
mmu-miR-329-3p, mmu-miR-362-3p, mmu-miR-466i-3p
